# Cowden syndrome 4

Organism: Homo sapiens
Source: GenCC gene-disease validity submissions

Shown not to apply (1):
- KLLN (killin, p53 regulated DNA replication inhibitor): no known disease relationship (unknown, Ambry Genetics)

Identifier: MONDO:0014046
